# neuron (part 3 of 8)

Organism: Caenorhabditis elegans
Source: WormBase anatomy annotations
Further genes annotated only to more specific terms: 9911

Major cell type of nervous tissue, specialized for transmission of information in the form of patterns of impulses.

Genes expressed here, continued:
- jmjd-1.2: WBPaper00050709
- jnk-1 (Stress-activated protein kinase jnk-1): WBPaper00003607 | enriched, WBPaper00030839; WBPaper00031532; WBPaper00037950; 3 more
- jph-1: WBPaper00061313 | enriched, WBPaper00042548; WBPaper00048988; WBPaper00062103
- K01A6.6: enriched, WBPaper00037950; WBPaper00042548; WBPaper00048988; 1 more
- K02D10.4: enriched, WBPaper00030839; WBPaper00031532; WBPaper00037950; 2 more
- K02D3.1: enriched, WBPaper00031532; WBPaper00037950; WBPaper00048988; 1 more
- K02F2.5: enriched, WBPaper00030839; WBPaper00031532; WBPaper00037950; 2 more
- K03A1.4: enriched, WBPaper00030839; WBPaper00031532; WBPaper00037950; 2 more
- K04F10.2: enriched, WBPaper00030839; WBPaper00031532; WBPaper00037950; 1 more
- K05F1.6: enriched, WBPaper00037950; WBPaper00042548; WBPaper00048988; 1 more
- K06A4.2 (uncharacterized protein): enriched, WBPaper00030839; WBPaper00031532; WBPaper00037950; 3 more
- K07C11.10: enriched, WBPaper00030839; WBPaper00031532; WBPaper00037950; 2 more
- K07C11.7: enriched, WBPaper00030839; WBPaper00031532; WBPaper00037950; 3 more
- K07C11.8: enriched, WBPaper00030839; WBPaper00031532; WBPaper00037950; 1 more
- K08C7.4: enriched, WBPaper00030839; WBPaper00031532; WBPaper00037950; 2 more
- K08E7.6: enriched, WBPaper00030839; WBPaper00031532; WBPaper00037950; 2 more
- K09E4.4: enriched, WBPaper00030839; WBPaper00031532; WBPaper00042548; 2 more
- K09H11.6 (MARVEL domain-containing protein): enriched, WBPaper00030839; WBPaper00031532; WBPaper00037950; 1 more
- K10C3.4: partial, WBPaper00032230
- K10C9.1: enriched, WBPaper00030839; WBPaper00031532; WBPaper00037950; 2 more
- K10G9.2: enriched, WBPaper00030839; WBPaper00037950; WBPaper00042548; 2 more
- K11C4.2: enriched, WBPaper00030839; WBPaper00037950; WBPaper00048988; 1 more
- K11H12.9: enriched, WBPaper00031532; WBPaper00037950; WBPaper00048988; 1 more
- K12B6.4: enriched, WBPaper00030839; WBPaper00031532; WBPaper00037950; 1 more | uncertain, WBPaper00005281
- kal-1: enriched, WBPaper00030839; WBPaper00042548; WBPaper00048988; 1 more
- kap-1: enriched, WBPaper00030839; WBPaper00031532; WBPaper00048988; 1 more
- kcnl-1: enriched, WBPaper00030839; WBPaper00031532; WBPaper00037950; 3 more
- kcnl-2 (Calmodulin-binding domain-containing protein): enriched, WBPaper00030839; WBPaper00031532; WBPaper00037950; 2 more
- kcnl-4: enriched, WBPaper00030839; WBPaper00031532; WBPaper00037950; 3 more
- kel-8: WBPaper00042074 | enriched, WBPaper00031532
- kin-1: enriched, WBPaper00030839; WBPaper00031532; WBPaper00048988; 1 more
- kin-2: enriched, WBPaper00030839; WBPaper00031532; WBPaper00048988; 1 more
- klc-2: WBPaper00006525 | enriched, WBPaper00030839; WBPaper00031532; WBPaper00062103 | partial, WBPaper00024617
- klf-1: partial, WBPaper00032071
- klp-13: enriched, WBPaper00030839; WBPaper00037950; WBPaper00042548; 2 more
- klp-20: WBPaper00006525; WBPaper00053617; WBPaper00065085 | enriched, WBPaper00030839; WBPaper00031532; WBPaper00062103
- klp-4: WBPaper00006525; WBPaper00053617 | enriched, WBPaper00030839; WBPaper00031532; WBPaper00048988; 1 more
- klp-7: WBPaper00041577; WBPaper00053617 | enriched, WBPaper00042548
- klu-1: enriched, WBPaper00030839; WBPaper00031532; WBPaper00042548; 2 more
- klu-2: enriched, WBPaper00030839; WBPaper00031532; WBPaper00042548; 2 more
- kpc-1: WBPaper00044031 | enriched, WBPaper00030839; WBPaper00031532; WBPaper00048988; 1 more
- kqt-1: enriched, WBPaper00030839; WBPaper00031532; WBPaper00037950; 2 more
- kvs-2: enriched, WBPaper00030839; WBPaper00031532; WBPaper00037950; 2 more
- kvs-4: WBPaper00049107 | enriched, WBPaper00030839; WBPaper00031532; WBPaper00037950; 2 more
- lad-2: enriched, WBPaper00030839; WBPaper00031532; WBPaper00042548; 2 more
- larp-5: WBPaper00046432
- lars-2: WBPaper00005659
- lat-1 (Latrophilin-like protein 1): WBPaper00006525 | enriched, WBPaper00031532 | partial, WBPaper00035406
- ldb-1: enriched, WBPaper00030839; WBPaper00031532; WBPaper00048988; 1 more
- let-19 (Mediator of RNA polymerase II transcription subunit 13): WBPaper00006525 | enriched, WBPaper00030839; WBPaper00037950
- let-23: WBPaper00060988
- let-7: WBPaper00005971; WBPaper00048645 | enriched, WBPaper00062103 | partial, WBPaper00045911
- let-756: WBPaper00006525; WBPaper00013503 | enriched, WBPaper00042548
- let-765: partial, WBPaper00036029
- lev-10: enriched, WBPaper00030839; WBPaper00031532; WBPaper00042548; 1 more
- lfi-1 (Rootletin-like coiled-coil domain-containing protein): enriched, WBPaper00030839; WBPaper00031532; WBPaper00048988; 1 more
- lgc-10: enriched, WBPaper00030839; WBPaper00031532; WBPaper00037950; 3 more
- lgc-12: enriched, WBPaper00030839; WBPaper00031532; WBPaper00037950; 1 more | partial, WBPaper00040420
- lgc-20: enriched, WBPaper00030839; WBPaper00031532; WBPaper00037950; 2 more
- lgc-31: enriched, WBPaper00030839; WBPaper00031532; WBPaper00042548; 2 more
- lgc-35: enriched, WBPaper00037950; WBPaper00042548; WBPaper00048988; 1 more
- lgc-37: enriched, WBPaper00030839; WBPaper00031532; WBPaper00048988; 1 more
- lgc-38: enriched, WBPaper00030839; WBPaper00031532; WBPaper00037950; 3 more
- lgc-39: enriched, WBPaper00030839; WBPaper00031532; WBPaper00037950; 3 more
- lgc-4: enriched, WBPaper00030839; WBPaper00031532; WBPaper00042548; 2 more
- lgc-47: WBPaper00041419 | enriched, WBPaper00037950; WBPaper00048988; WBPaper00062103
- lgc-53: enriched, WBPaper00030839; WBPaper00037950; WBPaper00042548; 2 more
- lgc-55: enriched, WBPaper00031532; WBPaper00042548; WBPaper00048988; 1 more
- lgc-56: WBPaper00061787 | enriched, WBPaper00037950; WBPaper00042548; WBPaper00048988; 1 more
- lgc-57: WBPaper00060815 | enriched, WBPaper00037950; WBPaper00042548; WBPaper00048988; 1 more
- lgc-58: enriched, WBPaper00030839; WBPaper00037950; WBPaper00048988; 1 more
- lge-1: enriched, WBPaper00030839; WBPaper00031532; WBPaper00048988; 1 more
- lgg-2: enriched, WBPaper00030839; WBPaper00031532; WBPaper00042548 | partial, WBPaper00036347
- lhpp-1: enriched, WBPaper00030839; WBPaper00031532; WBPaper00037950; 2 more
- lim-4: enriched, WBPaper00031532; WBPaper00037950; WBPaper00048988; 1 more
- lim-9: enriched, WBPaper00031532; WBPaper00048988; WBPaper00062103 | partial, WBPaper00030924
- lin-10: WBPaper00006525; WBPaper00060988 | enriched, WBPaper00030839; WBPaper00048988; WBPaper00062103
- lin-11: WBPaper00006525; WBPaper00032298; WBPaper00050810 | enriched, WBPaper00030839; WBPaper00031532; WBPaper00037950; 3 more | uncertain, WBPaper00050810
- lin-13: enriched, WBPaper00030839 | partial, WBPaper00004202
- lin-14 (Protein lin-14): WBPaper00041184 | enriched, WBPaper00030839; WBPaper00048988; WBPaper00062103
- lin-17: WBPaper00041941 | enriched, WBPaper00031532; WBPaper00042548
- lin-18: enriched, WBPaper00030839; WBPaper00062103 | partial, WBPaper00024383
- lin-2: WBPaper00060988 | enriched, WBPaper00030839; WBPaper00031532; WBPaper00048988; 1 more
- lin-23: partial, WBPaper00006497
- lin-28: WBPaper00056194; WBPaper00002728 | enriched, WBPaper00030839
- lin-29: WBPaper00056872
- lin-4: WBPaper00037676 | enriched, WBPaper00062103
- lin-59: WBPaper00054298 | enriched, WBPaper00030839; WBPaper00048988; WBPaper00062103
- lin-66: WBPaper00005480 | enriched, WBPaper00030839
- lin-7 (Protein lin-7 homolog): WBPaper00060988 | enriched, WBPaper00042548
- lips-7: enriched, WBPaper00042548 | uncertain, WBPaper00046138
- lir-1 (BED-type domain-containing protein;LIn-26 Related): WBPaper00003532
- lis-1: enriched, WBPaper00030839; WBPaper00031532 | partial, WBPaper00029200
- lit-1: partial, WBPaper00036466
- lntl-1: enriched, WBPaper00030839; WBPaper00031532; WBPaper00037950; 2 more
- lrch-1: enriched, WBPaper00030839; WBPaper00031532; WBPaper00048988; 1 more
- lrk-1: WBPaper00029175 | enriched, WBPaper00030839
- lron-14: enriched, WBPaper00037950; WBPaper00042548; WBPaper00048988; 1 more
- lron-3: enriched, WBPaper00030839; WBPaper00031532; WBPaper00042548; 2 more
- lron-4: enriched, WBPaper00030839; WBPaper00031532; WBPaper00037950; 1 more
- lron-5: enriched, WBPaper00030839; WBPaper00031532; WBPaper00042548; 2 more
- lury-1 (LURY-1-2): enriched, WBPaper00030839; WBPaper00031532; WBPaper00037950; 2 more
- lyst-1: WBPaper00049170
- M02E1.1 (SRR1 domain-containing protein): enriched, WBPaper00030839; WBPaper00037950; WBPaper00048988; 1 more
- M03C11.1: enriched, WBPaper00030839; WBPaper00031532; WBPaper00037950; 3 more
- M03E7.1 (Major sperm protein): WBPaper00006525 | enriched, WBPaper00030839; WBPaper00031532; WBPaper00042548; 2 more
- M03F8.6: enriched, WBPaper00030839; WBPaper00031532; WBPaper00037950; 3 more
- M04C7.4: enriched, WBPaper00037950; WBPaper00042548; WBPaper00048988; 1 more
- M04D8.7: enriched, WBPaper00030839; WBPaper00031532; WBPaper00037950; 2 more
- M117.1: enriched, WBPaper00030839; WBPaper00031532; WBPaper00042548; 2 more
- M176.5: enriched, WBPaper00030839; WBPaper00031532; WBPaper00048988; 1 more | partial, WBPaper00026629
- mab-5 (Homeobox protein mab-5): WBPaper00001492 | enriched, WBPaper00031532; WBPaper00042548
- maco-1: enriched, WBPaper00062103 | partial, WBPaper00038428
- madd-2: enriched, WBPaper00048988; WBPaper00062103 | partial, WBPaper00036484; WBPaper00038152
- madd-4: enriched, WBPaper00030839; WBPaper00031532; WBPaper00037950; 2 more | partial, WBPaper00024970
- magi-1: WBPaper00037755
- magu-2: enriched, WBPaper00031532; WBPaper00037950; WBPaper00042548; 2 more
- magu-3: enriched, WBPaper00030839; WBPaper00031532; WBPaper00037950; 3 more
- magu-4: WBPaper00002318
- mai-1 (ATPase inhibitor mai-1, mitochondrial): WBPaper00052941 | enriched, WBPaper00030839
- mai-2: WBPaper00052941 | enriched, WBPaper00030839
- maph-1.1: WBPaper00049959
- mapk-15 (Mitogen-activated protein kinase 15): enriched, WBPaper00030839; WBPaper00037950; WBPaper00042548; 2 more
- marc-4: enriched, WBPaper00030839; WBPaper00031532; WBPaper00037950; 2 more
- marc-5: enriched, WBPaper00031532; WBPaper00037950; WBPaper00042548; 2 more
- mask-1: WBPaper00006525 | enriched, WBPaper00037950
- max-1: WBPaper00005251 | enriched, WBPaper00030839; WBPaper00031532; WBPaper00037950; 2 more
- mbl-1: WBPaper00046432; WBPaper00057064 | enriched, WBPaper00031532; WBPaper00048988; WBPaper00062103
- mbr-1 (Mblk-1-related factor 1): enriched, WBPaper00030839; WBPaper00031532; WBPaper00048988; 1 more
- mcp-1 (GDP-D-glucose phosphorylase 1): WBPaper00038353 | enriched, WBPaper00030839; WBPaper00031532; WBPaper00037950; 2 more
- mctp-1: enriched, WBPaper00030839; WBPaper00037950; WBPaper00048988; 1 more
- mdl-1 (Mad-like protein 1): WBPaper00003190; WBPaper00048645 | enriched, WBPaper00042548
- mec-10: enriched, WBPaper00030839; WBPaper00031532; WBPaper00048988; 1 more
- mec-12: WBPaper00006525 | enriched, WBPaper00030839; WBPaper00031532; WBPaper00037950; 2 more
- mec-17: enriched, WBPaper00030839; WBPaper00031532; WBPaper00037950; 2 more
- mec-18: enriched, WBPaper00030839; WBPaper00031532; WBPaper00037950; 2 more
- mec-2: WBPaper00006525 | enriched, WBPaper00030839; WBPaper00031532; WBPaper00048988; 1 more
- mec-3: enriched, WBPaper00030839; WBPaper00031532; WBPaper00037950; 2 more
- mec-4: enriched, WBPaper00030839; WBPaper00031532; WBPaper00048988; 1 more
- mec-7: enriched, WBPaper00030839; WBPaper00031532; WBPaper00037950; 2 more
- mec-8: WBPaper00057064 | enriched, WBPaper00042548
- mec-9: enriched, WBPaper00037950; WBPaper00042548; WBPaper00048988; 1 more
- mef-2: enriched, WBPaper00030839; WBPaper00031532; WBPaper00042548; 2 more | partial, WBPaper00004244
- mek-1: partial, WBPaper00032209
- met-1: WBPaper00054298 | enriched, WBPaper00037950
- mfsd-6: WBPaper00006525 | enriched, WBPaper00030839; WBPaper00037950; WBPaper00048988; 1 more
- mgl-1: enriched, WBPaper00030839; WBPaper00031532; WBPaper00037950; 2 more
- mgrn-1: WBPaper00006525 | partial, WBPaper00028592
- mig-15: partial, WBPaper00032247
- mig-38: WBPaper00041230
- mihp-2: enriched, WBPaper00030839; WBPaper00031532; WBPaper00037950; 3 more
- mir-2: WBPaper00053778 | enriched, WBPaper00062103
- mir-234: WBPaper00053778 | enriched, WBPaper00062103
- mir-238: WBPaper00066207
- mir-239.2: WBPaper00066207
- mir-245: enriched, WBPaper00062103 | partial, WBPaper00053778
- mir-247: partial, WBPaper00032927
- mir-52: WBPaper00036127
- mir-53: WBPaper00036127 | partial, WBPaper00053778
- mir-54: WBPaper00036127
- mir-55 (ncRNA): WBPaper00036127 | enriched, WBPaper00062103
- mir-56: WBPaper00036127 | enriched, WBPaper00062103
- mir-71: WBPaper00040961; WBPaper00048645
- mir-793: partial, WBPaper00053778
- mir-83: WBPaper00055950; WBPaper00058749
- miro-1: WBPaper00049422
- misc-1: WBPaper00038273
- miz-1: WBPaper00006525 | enriched, WBPaper00030839; WBPaper00031532; WBPaper00048988; 1 more
- mkk-4: enriched, WBPaper00030839; WBPaper00031532; WBPaper00037950; 3 more | partial, WBPaper00005033
- mks-5: enriched, WBPaper00030839; WBPaper00037950; WBPaper00048988; 1 more
- mksr-2: enriched, WBPaper00030839; WBPaper00031532; WBPaper00037950; 1 more
- mlk-1: enriched, WBPaper00030839 | partial, WBPaper00032209
- mml-1: WBPaper00049450 | enriched, WBPaper00042548
- mnp-1: WBPaper00050854
- mod-1 (Serotonin-gated chloride channel mod-1): enriched, WBPaper00030839; WBPaper00037950; WBPaper00048988; 1 more
- mon-2: WBPaper00062293
- mps-2: WBPaper00060702
- mpz-1 (PDZ domain-containing protein): WBPaper00055646 | enriched, WBPaper00030839; WBPaper00031532; WBPaper00037950; 2 more
- mrp-1: enriched, WBPaper00037950 | partial, WBPaper00026626
- mrp-5: WBPaper00005281 | partial, WBPaper00024561; WBPaper00045300
- msa-1: enriched, WBPaper00030839; WBPaper00031532; WBPaper00037950; 2 more
- msra-1: partial, WBPaper00035203
- mtch-1: enriched, WBPaper00030839 | partial, WBPaper00050696
- mtd-1: enriched, WBPaper00030839; WBPaper00031532; WBPaper00037950; 2 more
- mtm-6: enriched, WBPaper00030839; WBPaper00031532; WBPaper00048988; 1 more | partial, WBPaper00046089
- mtm-9: WBPaper00037794 | enriched, WBPaper00030839; WBPaper00031532
- mtpn-1: enriched, WBPaper00030839; WBPaper00031532; WBPaper00037950; 1 more
- mxl-3: WBPaper00042117
- myo-2: WBPaper00002011
- myrf-1: WBPaper00061377 | enriched, WBPaper00048988
- nab-1: enriched, WBPaper00048988; WBPaper00062103 | partial, WBPaper00028874
- nac-3: enriched, WBPaper00031532; WBPaper00042548; WBPaper00048988; 1 more
- nanp-1 (Phosphoglycolate phosphatase): enriched, WBPaper00030839; WBPaper00037950; WBPaper00042548; 2 more
- nas-39: partial, WBPaper00035910
- ncs-1: enriched, WBPaper00030839; WBPaper00031532; WBPaper00037950; 1 more
- ncs-5: enriched, WBPaper00030839; WBPaper00031532; WBPaper00037950; 2 more
- ncs-6: enriched, WBPaper00030839; WBPaper00037950; WBPaper00042548; 2 more
- ncs-7: enriched, WBPaper00030839; WBPaper00031532; WBPaper00042548; 1 more
- ncx-4: enriched, WBPaper00030839; WBPaper00031532; WBPaper00037950; 2 more
- ncx-9: WBPaper00043925
- ndrr-2: enriched, WBPaper00030839; WBPaper00031532; WBPaper00048988; 1 more
- ndx-1: WBPaper00031003; WBPaper00038444 | enriched, WBPaper00030839; WBPaper00048988; WBPaper00062103
- nekl-1: enriched, WBPaper00030839; WBPaper00031532; WBPaper00048988; 1 more
- nekl-3: WBPaper00046177
- nep-11: enriched, WBPaper00030839; WBPaper00031532; WBPaper00042548; 2 more
- nep-2: enriched, WBPaper00030839; WBPaper00048988; WBPaper00062103 | partial, WBPaper00037677
- nep-21 (Neprilysin-2;Neprilysin-21): enriched, WBPaper00030839; WBPaper00031532; WBPaper00048988; 1 more
- neto-1: enriched, WBPaper00030839; WBPaper00031532; WBPaper00037950; 2 more
- nex-4: enriched, WBPaper00030839; WBPaper00031532; WBPaper00037950; 3 more
- nfki-1: enriched, WBPaper00030839; WBPaper00031532; WBPaper00048988; 1 more
- nfyb-1: WBPaper00060006
- nhr-1: enriched, WBPaper00030839; WBPaper00031532; WBPaper00048988; 1 more
- nhr-108: WBPaper00041256
- nhr-178: WBPaper00048645 | enriched, WBPaper00030839
- nhr-21: enriched, WBPaper00030839; WBPaper00031532; WBPaper00042548; 2 more
- nhr-277 (Nuclear receptor): enriched, WBPaper00030839; WBPaper00031532; WBPaper00048988; 1 more
- nhr-37: enriched, WBPaper00062103 | partial, WBPaper00029055
- nhr-40: enriched, WBPaper00030839; WBPaper00031532; WBPaper00048988; 1 more
- nhr-49: WBPaper00046079
- nhr-50: enriched, WBPaper00031532 | partial, WBPaper00030829
- nhr-65: enriched, WBPaper00030839 | partial, WBPaper00029055
- nhr-83: WBPaper00003754
- nhr-88: enriched, WBPaper00030839; WBPaper00031532; WBPaper00048988; 1 more
- nhx-5: WBPaper00005421; WBPaper00049870 | enriched, WBPaper00048988
- nipi-3 (Protein nipi-3): WBPaper00050514 | enriched, WBPaper00048988; WBPaper00062103
- nkat-3: WBPaper00046333 | enriched, WBPaper00030839
- nkb-1: WBPaper00044287 | enriched, WBPaper00048988
- nkcc-1: WBPaper00046386
- nlf-1: WBPaper00050947 | enriched, WBPaper00031532; WBPaper00037950; WBPaper00048988; 1 more
- nlg-1: WBPaper00038444 | enriched, WBPaper00030839; WBPaper00031532; WBPaper00042548; 2 more
- nlp-1: enriched, WBPaper00030839; WBPaper00031532; WBPaper00037950; 3 more
- nlp-10: enriched, WBPaper00030839; WBPaper00031532; WBPaper00037950; 3 more
- nlp-101: enriched, WBPaper00030839; WBPaper00031532; WBPaper00037950; 2 more
- nlp-11: enriched, WBPaper00030839; WBPaper00031532; WBPaper00037950; 2 more
- nlp-13: enriched, WBPaper00030839; WBPaper00031532; WBPaper00037950; 2 more
- nlp-14: enriched, WBPaper00030839; WBPaper00031532; WBPaper00048988; 1 more
- nlp-15 (Neuropeptide-Like Protein): enriched, WBPaper00030839; WBPaper00031532; WBPaper00037950; 3 more
- nlp-17 (Neuropeptide-Like Protein): enriched, WBPaper00030839; WBPaper00031532; WBPaper00037950; 2 more
- nlp-18: enriched, WBPaper00030839; WBPaper00031532; WBPaper00048988; 1 more
- nlp-20: enriched, WBPaper00030839; WBPaper00031532; WBPaper00037950; 2 more
- nlp-21: enriched, WBPaper00030839; WBPaper00031532; WBPaper00037950; 3 more | partial, WBPaper00030829
- nlp-3: enriched, WBPaper00030839; WBPaper00031532; WBPaper00037950; 3 more
- nlp-35: enriched, WBPaper00030839; WBPaper00031532; WBPaper00037950; 2 more
- nlp-45: enriched, WBPaper00030839; WBPaper00031532; WBPaper00048988; 1 more
- nlp-47: enriched, WBPaper00030839; WBPaper00031532; WBPaper00037950; 2 more
- nlp-49: enriched, WBPaper00030839; WBPaper00031532; WBPaper00042548; 2 more
- nlp-5: enriched, WBPaper00030839; WBPaper00031532; WBPaper00037950; 2 more
- nlp-50: enriched, WBPaper00030839; WBPaper00031532; WBPaper00048988; 1 more
- nlp-51: enriched, WBPaper00030839; WBPaper00031532; WBPaper00037950; 1 more
- nlp-53: enriched, WBPaper00030839; WBPaper00031532; WBPaper00037950; 3 more
- nlp-55: enriched, WBPaper00030839; WBPaper00031532; WBPaper00037950; 3 more
- nlp-57: enriched, WBPaper00030839; WBPaper00031532; WBPaper00037950; 2 more
- nlp-6: enriched, WBPaper00030839; WBPaper00031532; WBPaper00048988; 1 more
- nlp-60: enriched, WBPaper00030839; WBPaper00031532; WBPaper00037950; 1 more
- nlp-61: enriched, WBPaper00030839; WBPaper00031532; WBPaper00037950; 2 more
- nlp-62: enriched, WBPaper00030839; WBPaper00031532; WBPaper00037950; 1 more
- nlp-64: enriched, WBPaper00030839; WBPaper00031532; WBPaper00037950; 2 more
- nlp-68: enriched, WBPaper00031532; WBPaper00037950; WBPaper00048988; 1 more
- nlp-7 (Neuropeptide-like protein 7): enriched, WBPaper00030839; WBPaper00031532; WBPaper00048988; 1 more
- nlp-71: enriched, WBPaper00037950; WBPaper00042548; WBPaper00048988; 1 more
- nlp-8: enriched, WBPaper00030839; WBPaper00031532; WBPaper00037950; 3 more
- nlp-80: enriched, WBPaper00030839; WBPaper00031532; WBPaper00037950; 3 more
- nlp-89: enriched, WBPaper00030839; WBPaper00031532; WBPaper00037950; 3 more
- nlp-9: enriched, WBPaper00030839; WBPaper00031532; WBPaper00037950; 3 more
- nlp-91: enriched, WBPaper00030839; WBPaper00031532; WBPaper00037950; 3 more
- nlp-99: enriched, WBPaper00030839; WBPaper00031532; WBPaper00037950; 2 more
- nlr-1: enriched, WBPaper00030839; WBPaper00031532; WBPaper00042548; 2 more
- nmtn-1: enriched, WBPaper00030839; WBPaper00031532; WBPaper00042548; 2 more
- nnt-1: WBPaper00041915 | enriched, WBPaper00030839
- nog-1: WBPaper00044873
- nphp-2: WBPaper00040842 | enriched, WBPaper00048988; WBPaper00062103
- nphp-4 (uncharacterized protein): enriched, WBPaper00030839; WBPaper00031532; WBPaper00037950; 2 more
- npr-1 (Neuropeptide receptor npr-1): enriched, WBPaper00030839; WBPaper00037950; WBPaper00048988; 1 more
- npr-11: WBPaper00036088 | enriched, WBPaper00062103
- npr-12: WBPaper00053516 | enriched, WBPaper00030839; WBPaper00031532; WBPaper00042548; 2 more
- npr-15: enriched, WBPaper00030839; WBPaper00031532; WBPaper00037950; 2 more
- npr-16: enriched, WBPaper00030839; WBPaper00037950; WBPaper00042548; 2 more
- npr-17: enriched, WBPaper00030839; WBPaper00031532; WBPaper00037950; 2 more
- npr-18: enriched, WBPaper00030839; WBPaper00037950; WBPaper00048988; 1 more | partial, WBPaper00040457
- npr-19: enriched, WBPaper00037950; WBPaper00042548; WBPaper00048988; 1 more
- npr-2: enriched, WBPaper00030839; WBPaper00031532; WBPaper00037950; 2 more
- npr-22: WBPaper00049336 | enriched, WBPaper00062103
- npr-23: enriched, WBPaper00030839; WBPaper00042548; WBPaper00048988; 1 more
- npr-25: enriched, WBPaper00030839; WBPaper00031532; WBPaper00037950; 2 more
- npr-26: enriched, WBPaper00030839; WBPaper00031532; WBPaper00037950; 2 more
- npr-27: enriched, WBPaper00030839; WBPaper00031532; WBPaper00042548; 2 more
- npr-29: enriched, WBPaper00030839; WBPaper00031532; WBPaper00037950; 2 more | partial, WBPaper00062108
- npr-3: enriched, WBPaper00030839; WBPaper00037950; WBPaper00042548; 2 more
- npr-31: enriched, WBPaper00042548; WBPaper00062103 | partial, WBPaper00062108
- npr-32 (G-protein coupled receptors family 1 profile domain-containing protein): enriched, WBPaper00030839; WBPaper00031532; WBPaper00048988; 1 more
- npr-39: enriched, WBPaper00030839; WBPaper00037950; WBPaper00042548; 2 more
- npr-4: enriched, WBPaper00037950; WBPaper00042548; WBPaper00048988; 1 more | partial, WBPaper00049336
- npr-42: enriched, WBPaper00030839; WBPaper00042548; WBPaper00048988; 1 more
- npr-43: enriched, WBPaper00030839; WBPaper00031532; WBPaper00037950; 3 more
- npr-45: enriched, WBPaper00030839; WBPaper00031532; WBPaper00037950; 2 more
- npr-7: enriched, WBPaper00030839; WBPaper00037950; WBPaper00048988; 1 more
- npr-8: enriched, WBPaper00030839; WBPaper00031532; WBPaper00048988; 1 more
- nrde-3: WBPaper00065028
- nrsn-1: enriched, WBPaper00030839; WBPaper00031532; WBPaper00037950; 2 more
- nrx-1: WBPaper00037763 | enriched, WBPaper00030839; WBPaper00042548; WBPaper00048988; 1 more
- nsf-1: WBPaper00060815 | enriched, WBPaper00030839; WBPaper00031532; WBPaper00048988; 1 more | partial, WBPaper00027676
- nssp-11: enriched, WBPaper00030839; WBPaper00031532; WBPaper00042548; 1 more
- nssp-12 (Neuropeptide-Like Protein): enriched, WBPaper00030839; WBPaper00031532; WBPaper00037950; 2 more
- nssp-18: enriched, WBPaper00030839; WBPaper00031532; WBPaper00048988; 1 more
- nssp-22: enriched, WBPaper00030839; WBPaper00031532; WBPaper00037950; 2 more
- nssp-23: enriched, WBPaper00030839; WBPaper00031532; WBPaper00042548; 2 more
- nssp-28: enriched, WBPaper00037950; WBPaper00042548; WBPaper00048988; 1 more
- nssp-29 (Toxin): enriched, WBPaper00030839; WBPaper00031532; WBPaper00037950; 2 more
- nssp-3: enriched, WBPaper00030839; WBPaper00031532; WBPaper00037950; 1 more
- nssp-33: enriched, WBPaper00030839; WBPaper00037950; WBPaper00048988; 1 more
- nssp-36: enriched, WBPaper00030839; WBPaper00031532; WBPaper00037950; 2 more
- nssp-39: enriched, WBPaper00030839; WBPaper00037950; WBPaper00048988; 1 more
- nssp-42: enriched, WBPaper00030839; WBPaper00031532; WBPaper00037950; 2 more
- nssp-44: enriched, WBPaper00030839; WBPaper00031532; WBPaper00037950; 2 more
- nssp-49: enriched, WBPaper00030839; WBPaper00031532; WBPaper00037950; 1 more
- nssp-50: enriched, WBPaper00031532; WBPaper00037950; WBPaper00042548; 2 more
- nssp-51: enriched, WBPaper00030839; WBPaper00031532; WBPaper00037950; 2 more
- nssp-54 (Protein sleepless): enriched, WBPaper00030839; WBPaper00031532; WBPaper00037950; 3 more
- nssp-55: enriched, WBPaper00030839; WBPaper00031532; WBPaper00037950; 3 more
- nssp-58 (Protein quiver): enriched, WBPaper00030839; WBPaper00031532; WBPaper00042548; 2 more
- nssp-60: enriched, WBPaper00030839; WBPaper00031532; WBPaper00037950; 2 more
- nssp-63 (CC domain-containing protein;UPAR/Ly6 domain-containing protein): enriched, WBPaper00030839; WBPaper00031532; WBPaper00037950; 2 more | partial, WBPaper00030829
- nssp-64 (neuronal small secreted protein): enriched, WBPaper00030839; WBPaper00031532; WBPaper00048988; 1 more
- nssp-66: enriched, WBPaper00037950; WBPaper00042548; WBPaper00048988; 1 more
- nssp-7: WBPaper00006525 | enriched, WBPaper00030839; WBPaper00031532; WBPaper00037950
- nssp-70: enriched, WBPaper00037950; WBPaper00042548; WBPaper00048988; 1 more
- nssp-72: enriched, WBPaper00030839; WBPaper00031532; WBPaper00037950; 1 more
- nssp-74: enriched, WBPaper00030839; WBPaper00031532; WBPaper00037950; 2 more
- nssp-75: enriched, WBPaper00030839; WBPaper00031532; WBPaper00037950; 1 more
- nssp-77: enriched, WBPaper00030839; WBPaper00031532; WBPaper00037950; 2 more
- nssp-79 (DUF5354 domain-containing protein): enriched, WBPaper00030839; WBPaper00031532; WBPaper00037950; 3 more
- nssp-81: enriched, WBPaper00030839; WBPaper00037950; WBPaper00048988; 1 more
- nssp-82: enriched, WBPaper00030839; WBPaper00031532; WBPaper00037950; 2 more
- nssp-83: enriched, WBPaper00030839; WBPaper00031532; WBPaper00048988; 1 more
- nssp-86: enriched, WBPaper00030839; WBPaper00031532; WBPaper00037950; 2 more
- nssp-87: enriched, WBPaper00030839; WBPaper00031532; WBPaper00037950; 2 more
- nssp-88: enriched, WBPaper00030839; WBPaper00031532; WBPaper00037950; 3 more
- nsy-1: WBPaper00004669 | enriched, WBPaper00030839; WBPaper00048988; WBPaper00062103
- nsy-4: partial, WBPaper00028384
- nyn-3: enriched, WBPaper00030839; WBPaper00031532; WBPaper00037950; 1 more
- obr-3: enriched, WBPaper00030839; WBPaper00048988; WBPaper00062103 | partial, WBPaper00004823
- ocr-2 (Ion transport domain-containing protein): enriched, WBPaper00030839; WBPaper00031532; WBPaper00037950; 1 more
- octr-1: WBPaper00006525 | enriched, WBPaper00030839; WBPaper00031532; WBPaper00037950; 3 more
- odr-10: enriched, WBPaper00030839; WBPaper00031532; WBPaper00037950; 2 more

Identifier: WBbt:0003679
Parent terms: is a Cell; part of nervous system
Child terms with annotated genes: lateral ganglion right neuron (5088); lateral ganglion left neuron (5092); interneuron (9551); GABAergic neuron (3216); retrovesicular ganglion neuron (2519); motor neuron (6222); pharyngeal neuron (4512); preanal ganglion neuron (2248); sensory neuron (11440); dopaminergic neuron (2354); head neuron (8982); somatic neuron (8047); tail neuron (4345); ciliated neuron (9344); AUA (525); CAN (672); glutamatergic neuron (1147); serotonergic neuron (4185); cholinergic neuron (5027)
